microRNA set: Highly expressed in Fibroblast lung
Species: Homo sapiens
Database: miEAA, Cellular miRNAome Highly expressed mature

microRNAs (13):
hsa-miR-127-3p, hsa-miR-26a-5p, hsa-miR-222-3p, hsa-miR-92a-3p, hsa-miR-143-3p, hsa-miR-100-5p, hsa-miR-21-5p, hsa-miR-191-5p, hsa-miR-10a-5p, hsa-miR-27a-3p, hsa-miR-30a-5p, hsa-miR-22-3p, hsa-let-7a-5p
